Acute disseminated encephalomyelitis
Rattus norvegicus, miEAA, MNDR mature

microRNAs (34):
rno-miR-872-5p rno-miR-132-5p rno-miR-224-5p rno-miR-541-5p rno-miR-146a-5p rno-miR-466b-5p rno-miR-93-5p rno-miR-92a-3p rno-miR-25-3p rno-miR-143-3p rno-miR-133a-3p rno-miR-21-5p rno-miR-1-3p rno-miR-196c-5p rno-miR-218a-5p rno-miR-146b-5p rno-miR-125b-5p rno-miR-434-3p rno-miR-181b-5p rno-miR-140-3p rno-miR-7a-5p rno-miR-199a-3p rno-miR-181a-5p rno-miR-223-3p rno-miR-127-3p
rno-miR-7b rno-miR-31a-5p rno-miR-132-3p rno-miR-128-3p rno-miR-369-3p rno-miR-92b-3p rno-let-7b-5p rno-miR-210-3p rno-miR-203a-3p
